# NKX6-3 (NK6 homeobox 3)

Organism: Homo sapiens
Source: ChEA3 tissue library, upper GI
Content: genes co-expressed with the factor in samples of this tissue

Co-expressed genes (300):
CLCA1, MEP1A, CLDN2, PDX1, DMBT1, APOA4, MUC3A, CDHR5, SI, ENPP7, BTNL3, ACE2, MUC13, CDH17, ISX, KCNK16, APOC3, MOGAT2, MTTP, OTC, GIP, SLC6A19, RBP2, APOA1, ANPEP,
SOAT2, TMEM82, GJB1, ERICH4, MYO1A, ALDOB, GPA33, KIF12, CLIC5, AQP10, DDC, SLC15A1, SLC2A2, VIL1, UNC5CL, PLA2G12B, HNF4A, INS, APOBEC1, HMX3, UGT2A3, NR1I2, MAMDC4, CLRN3, SLC5A9,
GOLM1, CFI, AOC1, CHGA, FABP1, NR1H4, AQP12B, TSPAN8, CFTR, UNC93A, ALPI, CPS1, ANXA13, MGAM2, NHERF4, ADAMDEC1, NOTUM, FEV, P2RX1, SLC39A5, FZD5, ADRA2A, HABP2, ONECUT2, RP11-407N17.3,
CDHR2, SPANXN3, MISP, LCT, ADGRA2, MTND4P20, TBC1D3C, PBLD, CTSE, FCAMR, CGN, ACTG2, HKDC1, AQP12A, MUC17, EPS8L3, SLC7A7, KEL, MYO15B, SMYD1, ACE, COL27A1, ABCG8, GUCA2B, CTD-2537I9.19,
MELTF, RP11-259G18.2, AC234582.2, C2orf72, CD68, WDR6, LYZ, CTSA, DHRS11, ADGRG7, MYO7B, ANXA4, LENG8, SLC44A4, SLC5A1, ITLN1, ADH1C, RP11-1070B7.2, USH1C, OAT, MLN, NPC1L1, MUC5AC, LDHAP3, PRR15L,
VIPR1, C11orf86, SLC28A1, SEMA4G, CYP2S1, PCDHA8, CEACAM5, CREB3L3, PKLR, TRIM40, CEL, SMPD3, SRRM2, CASR, TM4SF20, GATM, OTOF, VILL, FOXP4, RPS16P9, FRAS1, HNRNPA1P65, UGT2B17, TNFRSF14, SELENOP,
HPN, HPGD, HEPH, TRIM31, C1orf115, IL22RA1, CTD-2545G14.7, SST, GPR142, MTMR11, OLFM4, LDHAP7, IGSF9, GDA, HNF4G, SULT1C2, LGR5, C20orf202, LGALS4, LASP1, TBC1D3K, MYH14, CCL25, TMEM207, GATA4,
ACTBP6, GNS, CDX2, KRT28, EEF2, ERGIC1, RUSF1, PBX2, SLC35D3, SFXN3, ACSL5, EPCAM, RP11-40A7.2, AC234582.1, PLEKHH1, COL11A2, GPR31, ATP2A3, CCL24, CYP2W1, HLA-DRB7, ATRN, CICP8, RNF128, APP,
MYO7A, RP1-241P17.4, CD164, EEF1G, CYP2C18, CTDSP1, TMEM63A, CLU, PI4KAP1, ST6GAL1, DDAH1, SEL1L3, PSD, PVR, DASS-161H22.6, RETSAT, DGAT1, TPP1, RP11-446H18.1, GGT4P, PPIAP22, RPL3P2, ERBB2, EMID1, EEF1GP1,
CHP2, LMTK1, PNCK, PFKL, PTPRF, TPD52, ERAP1, RPS17P8, MEIS3P2, LSR, MMP15, B3GNT3, GUCY2C, STAT6, REEP6, HID1, MUC1, ITM2C, TAS2R6P, HNF1A, MLLT6, CTNNB1, CLDN4, MYLKP1, ATP9A,
CLDN18, SNRNP70, RPS2P5, GPD1, PIK3C2B, NYNRIN, TM4SF5, PTBP1P, ATN1, BTNL8, SLC4A4, NKX2-5, TAGLN, SLC39A14, GPS2P1, GIPC2, COL4A2, TGOLN2, MUC6, PLAGL2, ATP8B1, GPR35, GPR119, CPA1, ANXA6,
MT-CO1, EEF1A1P29, PLD1, GPR148, HMGCS2, CCNL2, INTS3, KRT19P1, SFRP5, MKRN4P, HNRNPH1, PRRC2A, SLC19A3, ZMIZ2, RP4-669L17.8, ADCY6, KLKB1, ALDH18A1, TMBIM1, RPS4XP22, CD151, ACVR1C, H2AB1, PI4KA, TMC4
